# nuclear receptor transcription coactivator activity

Organism: Homo sapiens
Source: miEAA, miRPathDB GO Molecular function mature

microRNAs (5):
- hsa-miR-23a-3p
- hsa-miR-23b-3p
- hsa-miR-27a-3p
- hsa-miR-4741
- hsa-miR-7112-5p
